Shigella dysenteriae Sd197: curated Gene Ontology annotations
Source: UniProt-GOA
Evidence codes: EXP inferred from experiment; IDA direct assay; ISS sequence or structural similarity

glycerol metabolic process (biological process, GO:0006071)
- glpK (Glycerol kinase): involved in, ISS

protein K27-linked ubiquitination (biological process, GO:0044314)
- ipaH9.8 (E3 ubiquitin-protein ligase ipaH9.8): involved in, ISS

protein K48-linked ubiquitination (biological process, GO:0070936)
- ipaH9.8: involved in, ISS

protein autophosphorylation (biological process, GO:0046777)
- ospG (Protein kinase OspG): involved in, ISS

symbiont-mediated inactivation of host ribosome (biological process, GO:0141130)
- stxA (Shiga toxin subunit A): involved in, EXP PMID:1324134

symbiont-mediated suppression of host innate immune response (biological process, GO:0052170)
- ipaH9.8: involved in, ISS

cytoplasm (cellular component, GO:0005737)
- trmJ (tRNA (cytidine/uridine-2'-O-)-methyltransferase TrmJ): located in, ISS

extracellular region (cellular component, GO:0005576)
- ipaH9.8: located in, ISS
- ospG: located in, ISS

host cell Golgi apparatus (cellular component, GO:0044177)
- stxB (Shiga toxin subunit B): located in, IDA PMID:17389686

host cell cytoplasm (cellular component, GO:0030430)
- ipaH9.8: located in, ISS

host cell cytosol (cellular component, GO:0044164)
- ipaH9.8: located in, ISS

host cell nucleus (cellular component, GO:0042025)
- ipaH9.8: located in, ISS

periplasmic space (cellular component, GO:0042597)
- gsiB (Glutathione-binding protein GsiB): located in, ISS
- ugpB (sn-glycerol-3-phosphate-binding periplasmic protein UgpB): located in, ISS

plasma membrane (cellular component, GO:0005886)
- gsiD (Glutathione transport system permease protein GsiD): located in, ISS
- leuE (Leucine efflux protein): located in, ISS
- gsiA (Glutathione import ATP-binding protein GsiA): located in, ISS
- corA (Magnesium transport protein CorA): located in, ISS
- ttdT (L-tartrate/succinate antiporter): located in, ISS
- ulaA (Ascorbate-specific PTS system EIIC component): located in, ISS
- ugpA (sn-glycerol-3-phosphate transport system permease protein UgpA): located in, ISS
- ugpE (sn-glycerol-3-phosphate transport system permease protein UgpE): located in, ISS
- gsiC (Glutathione transport system permease protein GsiC): located in, ISS

alpha,alpha-trehalose-phosphate synthase (UDP-forming) activity (molecular function, GO:0003825)
- otsA (Trehalose-6-phosphate synthase): enables, ISS

diguanylate cyclase activity (molecular function, GO:0052621)
- dgcQ (Probable diguanylate cyclase DgcQ): enables, ISS

glycerol kinase activity (molecular function, GO:0004370)
- glpK: enables, ISS

kinase activity (molecular function, GO:0016301)
- ospG: enables, ISS

magnesium ion binding (molecular function, GO:0000287)
- cof (Putative HMP-PP phosphatase): enables, ISS

phosphatase activity (molecular function, GO:0016791)
- cof: enables, ISS

protein homodimerization activity (molecular function, GO:0042803)
- hemF (Oxygen-dependent coproporphyrinogen-III oxidase): enables, ISS

tRNA (cytidine(32)-2'-O-ribose)-methyltransferase activity (molecular function, GO:0106339)
- trmJ: enables, ISS

tRNA (cytidine(32)/uridine(32)-2'-O-ribose)-methyltransferase activity (molecular function, GO:0160206)
- trmJ: enables, ISS

transaldolase activity (molecular function, GO:0004801)
- tal (Transaldolase): enables, ISS

ubiquitin protein ligase activity (molecular function, GO:0061630)
- ipaH9.8: enables, ISS

ubiquitin-protein transferase activity (molecular function, GO:0004842)
- ipaH9.8: enables, ISS
